Silicosis
Homo sapiens, Comparative Toxicogenomics Database

Identifier: MESH:D012829

Marker or mechanism genes (18):
- MOXD1 (monooxygenase DBH like 1): PMID 38403151
- ARG1 (arginase 1): PMID 15292275
- SPARC (secreted protein acidic and cysteine rich): PMID 38403151
- PDZRN4 (PDZ domain containing ring finger 4): PMID 24986923
- RETNLA: PMID 15292275
- CAV1 (caveolin 1): PMID 36053221
- AOC2 (amine oxidase copper containing 2): PMID 38403151
- CCL2 (C-C motif chemokine ligand 2): PMID 26163174
- LOX (lysyl oxidase): PMID 38403151
- ALB (albumin): PMID 38403151
- IL1B (interleukin 1 beta): PMID 23640035
- JUN (Jun proto-oncogene, AP-1 transcription factor subunit): PMID 27621875
- MT-CO2 (mitochondrially encoded cytochrome c oxidase II): PMID 38403151
- NOS2 (nitric oxide synthase 2): PMID 15292275
- CPM (carboxypeptidase M): PMID 24986923
- AHR (aryl hydrocarbon receptor): PMID 22273745
- PTEN (phosphatase and tensin homolog): PMID 27621875
- FTO (FTO alpha-ketoglutarate dependent dioxygenase): PMID 37979906

Therapeutic target genes (1):
- NPM1 (nucleophosmin 1): PMID 37399107
